Set: aplasia/hypoplasia involving bones of the skull
Species: Homo sapiens
Database: Harmonizome dataset HPO Gene-Disease Associations
Link: http://compbio.charite.de/hpoweb/showterm?id=HP:0009116
Set type: phenotype
Association: gene-phenotype associations by mapping disease genes to disease phenotypes
Measurement: association by data aggregation

Genes (406):
FGF3, SLC12A6, LIFR, BUB3, SIM1, BRAF, HDAC8, TFAP2A, FGD1, FANCL, SEMA5A, EDN1, ATRX, ALG1, FANCD2, TBX4, TMEM70, PEX1, POLR1D, B9D2, NALCN, TRIP11, HRAS, EPG5, SATB2,
LTBP3, PAX6, GNAI3, ELN, VPS13B, GLI3, ASNS, PTDSS1, MAFB, TMCO1, ANKRD11, LETM1, TCOF1, GTF2I, CPAP, RAB3GAP1, TPM2, EFEMP2, RPGRIP1, FOXE1, ATP7A, ADAMTS10, ADAMTS2, TBL2, TP63,
EDA, EMG1, RARB, GHR, ACTG2, SCARF2, TNNI2, CDT1, IGBP1, GBA1, PRRX1, B9D1, YARS2, ANTXR1, DCHS1, SETBP1, CANT1, RAPSN, IGF1, SERPINH1, SP7, WDPCP, HSD17B4, PTPN11, RUNX2,
DIS3L2, KIF7, BMPER, TWIST1, HIRA, STRA6, LBR, VPS33B, TGFA, ERCC6, TBCE, RPS19, MYH3, ABCD4, TGFBR2, DNA2, HYLS1, NBN, C12orf57, DDR2, DPM2, EZH2, NELFA, PKHD1, SH3PXD2B,
RAB40AL, GLI2, PEX13, GSC, CNTN4, SLC2A10, WNT10A, PIEZO2, RAD51C, HCCS, BRIP1, CDC6, AMER1, TMEM216, ACTB, ATRIP, PITX2, RET, BAZ1B, WNT5A, FLNB, ORC1, DOCK6, PTEN, ASXL1,
EDARADD, WT1, NSD1, H19, WASHC5, PAX1, KCNJ2, CCBE1, TRPS1, FAT4, SC5D, COL11A1, POLR1C, TGFBR1, RFC2, CTSK, GTF2IRD1, FANCC, BPNT2, FNBP4, CLCF1, PALB2, SIX6, FIG4, PTF1A,
MYH8, DPM1, SCN4A, ARX, RIPK4, BLM, FAM20C, EYA1, HSPG2, CEP152, UFD1, MMP2, TMEM67, LMNA, BMP4, FBN2, CHN1, CTDP1, SLC3A1, RPGRIP1L, PEX10, CD96, TMEM231, PEPD, CASK,
PEX7, PEX11B, CHRNG, ITGA8, IFT80, BUB1B, RBM10, FANCF, NFIX, PEX14, TCTN3, ZMPSTE24, FLNA, DNMT3B, PEX16, FGF20, GJA1, B3GLCT, SOS1, KIFBP, IDUA, SF3B4, MSX1, SULF1, COMT,
DHODH, PSAT1, RMRP, CDKL5, EFTUD2, NAA10, PQBP1, NHEJ1, ZBTB20, NOTCH2, PUS1, SHOX, ALX3, PHGDH, RAD21, RAF1, DYNC2H1, TBX15, ERCC5, FANCI, ORC6, RIT1, PAX3, BDNF, ZC4H2,
MECP2, COL3A1, HBA1, SETD5, RAI1, LTBP4, CTNND2, PIGN, B3GAT3, FANCA, FGFR2, A2ML1, AHDC1, RAB18, SPEG, UBB, TBX1, EP300, CCDC22, PLCB4, HMGA2, FANCB, UBA1, SLC25A19, MED12,
CEP290, TGFB2, FLVCR2, LRP5, TNNT3, B3GALT6, KDM5C, FLII, ZDHHC9, CHRNE, FGF10, MBD5, ZBTB18, CRLF1, CC2D2A, FUCA1, FANCG, UBE3A, ESCO2, COL1A1, BRCA2, BUB1, HBA2, PIK3R1, CREBBP,
ECEL1, RAB3GAP2, ORC4, ACTG1, LRP4, PEX19, SOX9, SIX1, IL11RA, POLD1, HDAC9, DHCR24, PLA2G6, COX7B, ROR2, PGM1, MKS1, ERBB3, COL1A2, COL2A1, RBM8A, SLC35A3, DPAGT1, DYNC2I2, CLIP2,
UPF3B, SMOC1, SLC26A2, CILK1, PTH1R, BANF1, FGFR3, RPL5, WNT3, NIPBL, CHRNA1, SMC3, DOK7, RNU4ATAC, STAC3, FANCE, CHD7, EIF4A3, GLE1, IFT43, PEX2, ARVCF, LEMD3, SPRED1, PAX9,
PREPL, RBBP8, CHRND, CYP1B1, COL10A1, HOXB1, WNT7A, STAMBP, NSDHL, POMGNT1, PEX12, NSD2, CHST14, KLHL41, FBN1, LIMK1, CRBN, GP1BB, NRAS, LIG4, KAT6B, PEX26, ERCC4, FGFR1, OCRL,
MYCN, SIX5, DYNC2I1, ARID1B, PEX3, EXT1, FANCM, SH2B1, D2HGDH, HDAC6, GPC6, TCTN2, PEX5, ZBTB24, SKI, ABCD3, ANK1, PEX6, IRF6, ERCC2, ZNF335, ERCC1, PTCH1, SEMA3E, WDR35,
COL11A2, TBC1D20, SMC1A, PRKAR1A, OCLN, CHUK, DHCR7, RAB23, AGA, NECTIN1, CEP57, OFD1, DNAI1, KRAS, TRIM37, RB1, GNPAT, OTX2, SLCO5A1, CHL1, PIGA, PCNT, ABCC9, RECQL4, ATR,
AXIN2, UBE3B, SMAD4, SLX4, NSUN2, FOXC1
